Organism: Caenorhabditis elegans
Source: TF2DNA, genes with a predicted binding site upstream (part 3 of 3)

Predicted targets, continued:
col-103, F28D9.4, famh-136, cbd-1, Y52E8A.6, srh-208, ZK1236.1, clec-143, oma-2, ttr-53, usp-3, saeg-1, osm-12, pac-1, cdh-10, C31H2.4, W03F9.11, nhr-135, C14A4.12, osm-8, F07H5.10, str-165, smc-4, F54A3.6, gasr-8,
svh-11, F48G7.10, irld-34, epic-2, col-98, F10A3.12, T09B4.8, K08D12.8, Y41D4A.6, atg-5, T22C1.11, Y39B6A.41, ZK896.4, tftc-5, ZC434.10, F08F1.4, Y71G12B.22, T27A1.1, Y54G2A.42, srh-187, C01B9.1, C33F10.12, pghm-1, irld-2, F47G6.3,
hgap-1, C08F11.7, C44H9.5, F56H9.8, dyla-1, daf-42, K03A1.4, F32H2.7, fbxa-92, mec-17, C17H11.1, F47B8.8, pkc-3, C32D5.10, usp-4, C06A5.2, tsfm-1, mog-2, F47D2.11, dmd-10, ZK512.4, abhd-3.2, btb-13, hil-5, nspb-8,
srh-165, K05C4.4, srt-72, wago-1, C05D11.5, nmrk-1, Y24D9B.1, F01F1.3, R05D3.9, ctf-4, F25E5.16, nep-14, gst-15, msp-32, Y65A5A.1, spp-7, F38E11.6, cut-6, mct-5, Y105C5B.3, stim-1, sri-20, algn-3, pold-1, srab-14,
abt-5, cct-6, gpr-2, K06H7.7, trf-1, sre-11, F47B7.6, C08B6.11, H17B01.2, F58A4.1, arrd-5, best-4, pptr-2, T24A6.1, F21C3.6, sdz-2, ceh-38, str-89, sri-7, C25F9.6, ZK945.4, F26A1.8, F16B3.3, taf-9, irld-52,
Y7A5A.6, C04C3.4, pgrn-1, T24D5.6, itm-2, H23N18.5, tofu-7, skr-16, F15H10.7, sir-2.1, ddl-2, gtf-2H1, F13B12.3, T13F3.6, snx-3, dli-1, K11E4.1, C06H5.8, best-18, ins-17, atgp-1, pugs-11, fipr-18, B0513.4, nssp-62,
rps-7, F58D5.5, ipla-4, H01M10.1, Y92H12BR.3, F58D5.3, F11A10.5, Y71A12B.8, F55E10.4, F11C3.1, C46G7.1, F40G9.14, nrfl-1, H14E04.4, mig-1, F44F4.9, snpc-1.3, such-1, cest-5.1, F58A4.2, rgr-1, Y37F4.3, R07C12.4, Y69E1A.8, ZK354.7,
ZC190.9, C41G7.15, Y39H10A.1, Y77E11A.7, pfn-1, uba-1, T09B4.2, ncbp-2, nspg-4, exc-6, D1086.2, Y39G8B.2, F39H11.1, amt-1, pole-4, eat-16, srd-70, E04F6.12, srv-30, trm-2A, Y75D11A.1, M01H9.2, C14C6.13, kup-1, hip-1,
hpo-36, srab-24, soc-3, C09G12.17, srab-12, Y39B6A.32, H28G03.2, tmed-12, ast-1, srbc-1, irld-50, dpy-11, Y39B6A.7, F27E5.5, T09B9.1, mocs-1, ssp-28, K12H6.6, T27F6.6, K09H11.9, T18D3.9, F17E5.2, ZK353.5, clec-130, tag-250,
F28H6.4, dsc-4, C18H9.1, C55A6.1, nhr-156, F38H4.3, F08F8.10, Y51H4A.938, W07G4.8, dsl-3, K05C4.7, T06E4.5, pzf-1, K11C4.1, ppgn-1, bath-19, ttc-7, ceh-22, Y57G11C.23, F41C3.1, hrdl-1, nuc-1, tag-267, srt-20, mex-5,
pals-32, C04E12.5, R53.4, B0361.4, C40A11.3, F54D5.3, dpy-10, ZK1248.20, unc-1, Y48G1BL.7, fip-6, C27A12.4, nlp-52, C06B8.11, Y105C5B.11, Y73B3A.11, fbxa-192, idpp-3, srz-9, M03A8.3, isw-1, twk-31, T04A6.1, M01D7.9, F12D9.2,
wrt-5, rab-10, neto-1, fbxb-64, bath-31, kars-1, Y49F6B.2, F53E10.1, Y54E10BL.3, T27A8.2, str-166, ugt-24, row-1, dmsr-16, dlc-4, nbs-1, clec-78, ttr-32, Y54G2A.19, sbp-1, cdk-2, M01B12.4, del-10, syg-1, apg-1,
F36D1.9, abu-12, R03A10.5, cpf-2, T26E4.4, btb-20, cyn-8, Y41E3.19, chpf-1, mvk-1, ZK355.2, Y39A1A.16, his-45, F27D9.4, srz-97, srb-11, cpar-1, dpff-1, gon-14, cpg-1, lips-6, F11A5.16, ccm-2, rpa-2, gbh-1,
VF13D12L.3, Y45F10D.2, xpo-2, lgc-40, aip-1, fsn-1, pen-2, W05B2.2, scav-6, snpc-3.4, msh-5, F35A5.8, arp-11, ttr-11, F21E9.2, cyn-16, dct-14, nobh-1, R02F2.4, ZK1225.1, kcnl-1, T20D4.17, Y105C5B.20, srh-154, ttll-9,
T26G10.9, let-23, xpf-1, irld-36, mdt-28, C50E3.7, nssp-23, C08F8.2, mtq-2, shw-3, F25E5.5, san-1, unc-101, mdt-17, fip-1, swt-5, lit-1, W04C9.5, tfbm-1, unc-41, C47G2.3, vav-1, aptf-4, T23G11.1, egg-4,
ahr-1, mrps-10, ZC308.4, Y67D8C.9, T08G5.8, arp-1, W06D11.2, numr-1, W06B4.1, C31B8.1, D1081.6, Y18H1A.2, lin-45, cul-4, Y41E3.8, mdf-1, best-5, F52C6.4, F14B6.3, srfb-1, hrpu-1, perm-1, ZK973.1, C18B2.4, T28D9.1,
irld-25, sra-8, gldi-9, F54F7.6, nspb-10, dpyd-1, gcy-2, tsen-34, slc-17.4, K10B3.5, ZK829.1, lap-1, gale-1, dnj-24, zipt-7.2, F57A10.4, C16C10.8, F47B8.1, cwp-2, unc-78, Y73B6A.3, clec-189, nhr-86, Y48A6C.4, F36H9.7,
T07C4.3, K05D4.9, vit-4, slc-9B.2, F45F2.10, W05G11.2, T04A6.5, pqe-1, R08E5.1, ZC250.4, golg-4, T06C12.12, F01F1.11, Y45G5AM.9, tat-2, R107.5, pgam-5, F08G2.4, F54H12.7, unc-13, nhr-280, C04E12.4, cest-27, Y67D2.2, btf-1,
F14D2.14, Y49F6C.6, Y116A8A.150, cwp-5, R05D3.8, K08E3.2, R01E6.2, W09H1.4, srg-28, F11G11.5, C24H12.10, his-53, C28H8.3, Y40B10A.9, sym-3, T19D7.5, Y71F9AL.1, egl-17, T26E3.4, K03B4.9, gadr-5, Y48G1A.2, B0524.4, anoh-2, ufd-1,
znf-236, vab-23, obr-2, znf-593, F17E9.15, irld-12, Y111B2A.9, ced-12, soc-1, clec-135, F02C12.1, twk-21, H13N06.7, F10A3.17, T22F7.1, tdo-2, mua-3, nspe-6, let-418, T28D9.11, C36B1.6, Y71H2AL.2, phkb-1, C34F6.7, ZK524.4,
lron-2, Y42G9A.3, srg-66, vha-18, gadr-6, C39B5.10, F26F2.3, dhs-15, scrm-6, str-67, spp-11, acs-23, C45G9.4, ceh-18, ife-3, eva-1, fbxb-51, akap-17A, secs-1, F35H10.6, prcc-1, F36A2.10, amx-2, R08D7.5, ythc-2,
gpa-11, ctps-1, K07F5.8, mdt-30, F45E12.6, clec-47, csc-1, F59H6.2, F30H5.5, F56C4.4, mes-4, srbc-15, rsr-2, T10C6.7, C17H12.11, scc-1, popl-1, lin-59, T03D8.6, W02D7.4, Y67A6A.1, ain-1, str-160, E03H12.5, Y59A8B.12,
fbxc-32, Y48G8AR.2, prp-40, Y55F3BR.7, T02G5.14, K07E8.7, T09A5.5, zipt-9, sre-9, T28F4.6, pnpt-1, ept-1, rpn-12, poml-1, F21C10.7, ser-2, frpr-13, F39E9.14, sra-37, sox-2, bec-1, idpa-1, str-236, F58F6.3, ZK666.8,
rps-2, his-66, alg-2, umps-1, mtr-4, hir-1, 21ur-15455, F36D1.8, clu-1, sdz-4, acc-3, Y37E11B.1, sams-5, Y26G10.4, ugt-66, C49H3.16, Y58A7A.1, dph-6, Y55B1BR.5, F20E11.5, rab-8, gpa-10, pck-3, fbxa-215, sut-2,
srm-5, Y67D8B.2, ave-1, snr-4, gsp-4, cdc-7, nspg-14, ZK721.3, srd-68, K07C5.13, oac-45, C55A1.9, Y54G2A.28, lido-7, sra-10, flp-12, F41C6.7, zipt-15, cyk-4, gst-1, sknr-1, Y39A3B.7, mup-2, cpr-8, his-58,
T01C1.4, T08G3.7, npp-21, ccep-135, fbxa-161, ssp-11, fbxa-62, spi-1, ifta-2, F55H2.5, eif-3.E, srt-30, nhr-25, pqn-80, hbs-1, unc-2, mig-14, Y6G8.9, fbxa-31, spt-4, Y105C5B.15, tdpt-1, gtnt-9, F28A10.2, his-16,
mig-15, prel-1, clec-176, ulp-5, Y57A10B.2, Y71H2AM.14, T01D1.8, skr-1, dcap-1, irld-37, Y56A3A.31, nra-4, mdl-1, Y116A8C.463, F46B6.6, fbxa-61, exos-2, R04B3.3, K04A8.2, asd-2, ptr-15, plk-2, vha-19, argk-1, tlk-1,
gtnt-49, F35E8.1, mrps-23, best-1, app-1, Y51A2B.4, hrpk-1, cror-2, Y51A2B.5, C29F9.8, nhr-161, mtig-1, srpa-72, Y81G3A.1, acd-1, tat-6, B0205.1, gcc-2, nefr-1, hgap-2, glod-4, exoc-7, alh-3, sre-46, C54G4.7,
ehs-1, pqn-48, clec-107, F56H6.1, F13B12.7, spe-9, snpc-1.2, set-3, haf-2, K08D10.11, C50F4.6, nlp-34, Y34F4.3, fhod-1, tbc-9, F40F8.4, ZK849.1, nspd-4, C52A10.3, manf-1, sulp-6, Y37F4.6, srsx-3, sec-6, rpb-11,
rac-2, lin-35, M01E5.3, F21D9.1, bath-41, mus-101, srh-183, ZK1240.2, twk-46, T04F8.9, Y37H2A.13, kcmf-1, F54C8.7, tasp-1, pbs-7, mca-3, Y18H1A.4, tsen-54, ctl-2, Y116F11B.11, rpl-17, rpl-4, F31B9.2, lelo-2, cogc-1,
Y75B7B.1, K05C4.10, irld-11, R09D1.14, faah-3, strt-10, gex-5, Y41C4A.17, Y8A9A.4, str-255, 21ur-13277, C35E7.5, scl-24, srh-123, Y56A3A.22, C09F12.2, srv-31, F25G6.9, nssp-12, srab-18, Y39H10A.5, acbp-4, C37E2.2, M05B5.7, F59B2.14,
ZK622.5, mlt-8, morc-1, F14E5.2, C10E2.4, W02H5.16, Y38H8A.1, T25F10.1, Y97E10AR.6, Y49F6B.9, K10F12.7, F57G4.1, K03D7.9, cst-1, Y116A8A.4, F25E2.3, C05C12.6, fbxa-89, F40F4.7, K06B4.15, F30A10.15, W03F8.4, F16G10.7, K01A6.4, rps-24,
ppm-1.A, ZK1225.4, zmp-3, C46H11.10, Y73B6BL.27, col-87, Y55B1BL.1, maco-1, F21D9.2, dpy-28, sox-4, srj-49, C33G3.6, zip-12, mrps-16, R03H10.2, rpl-26, F56C11.5, guk-1, col-35, F14H3.3, pll-1, pxmp-4, nas-15, cyn-15,
srz-96, C50F2.1, F38H4.6, Y46G5A.34, ppfr-1, ergi-1, set-18, chn-1, rfk-1, fbxa-188, K11D12.8, F22E5.9, mab-31, F41E6.1, F13A2.1, Y46E12BL.2, F02C9.1, rml-1, trul-1, K08C9.9, str-248, clec-198, png-1, C17C3.1, dot-1.5,
nxf-1, K09F6.6, brp-1, ZC178.2, dut-1, comt-1, F53F4.12, K01F9.2, H28G03.3, dnj-20, sec-24.2, snb-5, Y106G6D.2, srw-112, his-6, gtf-2H2C, szy-20, frm-5.1, C35D6.3, chpf-2, flp-18, Y14H12B.2, C27B7.7, rfc-1, K12H6.10,
imp-3, ogdh-1, cutl-12, gopc-1, ced-10, wshc-4, W02D7.6, C33C12.12, fbxc-28, nep-1, flp-13, srt-24, mpst-3, rga-3, T08B2.15, lips-15, sam-4, C16C10.13, sdhd-1, apb-1, C54E4.4, mboa-6, srx-117, ndnf-1, Y82E9BR.3,
oac-58, F47B7.5, F57C12.6, B0218.7, Y38H8A.12, him-3, T20G5.9, cwp-3, nssp-55, dhs-24, wrt-6, spin-1, rheb-1, T06A10.106, cpb-3, D1054.19, F53C3.1, F57C2.4, snf-12, F43G9.4, T25G12.13, acp-1, T08G5.15, Y39A3CL.4, dom-3,
tag-273, rpl-22, K12B6.6, rbg-1, T05D4.5, sip-1, ttbk-8.2, dct-10, nimk-1, C07G3.8, pigv-1, lido-13, C46E10.8, gcy-12, C32D5.11, kin-30, Y71G12B.23, ppm-1.D, Y53C12A.11, dmsr-12, orc-5, Y67A10A.2, EEED8.2, Y52B11A.19, F17H10.1,
Y47G6A.26, F14F7.4, K09D9.12, C54E10.10, Y70C5A.4, C32E8.9, K09E3.7, T01G6.1, cuc-1, pigg-1, R08E3.2, nhr-182, scrm-8, gcy-11, ints-3, R06A10.4, T07D10.3, dct-17, C49C3.15, Y57A10A.13, Y116A8C.465, D1046.16, F45D3.4, F54C4.4, E02H9.1,
mig-6, hmt-1, F46F11.11, Y116A8C.38, T26H10.2, F57C9.6, Y38C1AB.7, T07A5.1, C34B4.4, F47B8.3, pho-10, nssp-54, clec-260, Y43F8B.20, W01D2.6, C26B2.5, marb-1, sox-3, ska-1, timp-1, bath-20, C35B1.9, vps-11, math-26, his-30,
C35B1.4, slc-17.7, inos-1, ZK1307.9, ZC404.16, thoc-5, F59A7.2, wdr-62, str-39, T04G9.7, ZK666.15, hinf-1, npr-9, Y17G9B.8, F55F10.3, anoh-1, sri-47, sri-6, nep-20, him-14, nep-5, srw-138, clec-124, spds-1, F36F2.7,
mop-25.2, Y73C8C.4, nas-33, F08A8.5, Y58A7A.2, uad-2, F53H4.3, Y54G9A.5, C29F9.12, tbb-2, Y87G2A.20, cisd-1, ins-16, ndab-1, T25D3.4, srh-223, praf-3, srh-69, sma-6, tbc-12, math-20, rpn-2, dlat-1, nhr-80, Y53G8AL.4,
dbd-19, sdz-19, F35A5.1, T02G5.11, srbc-2, bca-1, H14N18.4, ins-3, F23B12.7, Y80D3A.8, C33F10.4, col-138, C53A3.1, Y41C4A.11, icp-1, C15H7.4, srxa-9, B0024.15, ubr-1, ZK1251.3, clp-8, spc-2, str-81, col-124, gcy-28,
K09A11.1, W04C9.4, Y57G11C.20, vps-72, C06E2.5, T07C4.12, col-117, C18D4.6, twk-17, tre-4, ZK1055.4, VM106R.1, Y87G2A.13, F49C12.7, T02G5.4, pho-9, T05A8.8, hil-3, pstk-1, C25H3.8, timm-17B.1, arrd-27, Y105C5B.8, mlh-1, sri-11,
C24H12.8, nac-3, vps-51, lmtr-5, bcl-7, F26F4.8, sra-2, Y34B4A.10, srh-19, gtnt-25, ccb-2, fbxa-102, asp-15, F27D9.12, ghi-1, unc-34, pudl-1, T08B1.4, ndub-11, drag-1, clec-72, fbxb-69, T11F9.13, cku-80, aqp-7,
sel-2, thn-4, C38C6.3, rpb-5, F38H12.5, nssp-36, Y6B3B.7, clec-167, cca-1, F32D1.11, egl-6, srw-40, T15D6.8, tsp-8, str-209, ftn-2, fbxa-137, rbpl-1, str-57, H16D19.3, ubc-6, F48E8.4, gtf-2A2, F57B1.9, fbp-1,
F56F4.8, F55G1.6, fbxa-63, aqp-8, srsx-17, F37B12.1, Y82E9BR.7, srw-124, Y67D8B.3, F56D2.8, suro-1, olrn-1, his-11, F49H6.8, rpc-1, ptp-5.3, T23F4.1, odd-2, C25D7.5, Y44A6D.3, F36H12.5, F35C5.1, hmit-1.2, F31F4.17, nep-3,
egl-30, Y45G12C.16, wht-5, K10C2.6, sru-18, nhr-73, Y43F8B.14, R05A10.7, str-68, nuaf-5, egl-8, zfp-2, hrde-2, F54B11.8, B0272.4, T20B12.3, nspg-1, ceh-88, rfc-2, F56A4.11, his-4, snpc-3.2, nars-1, T13F3.8, ZK354.9,
Y55F3AR.2, hpo-13, pbs-3, cfap-36, ercc-1, zhp-3, C53A3.3, miro-1, gst-16, Y116F11B.2, cal-8, Y41D4B.17, tbb-6, plk-3, ZK858.6, alh-11, mrck-1, sdz-11, swt-4, R07E3.7, K09H9.8, T21B10.4, col-77, W01C8.1, C49F5.6,
Y105E8A.21, hlh-15, cyn-11, cpr-5, pot-1, F13D12.5, srv-15, toe-1, Y39E4B.5, oac-7, gld-2, attf-3, mfsd-11, F54A3.2, C24H10.3, orc-4, gcy-19, ZK1320.7, K01A2.3, fbxa-69, smn-1, R13A1.10, swsn-4, F49C5.11, crmb-1,
gei-4, srh-195, gcy-7, W04E12.5, oac-49, F21A9.2, M117.3, rgef-1, F53H4.6, best-11, T28C6.5, Y53H1B.4, F56A8.5, F02D10.2, fzr-1, srj-19, sec-20, agns-1, fcp-1, srx-114, T20B6.1, rsp-2, nssp-75, slr-2, skr-6,
C17D12.3, fbxb-86, tmie-1, F14H3.5, T25G12.2, T07F8.1, pha-4, Y47H10A.5, idpp-11, mtg-1, C01B4.7, F40F11.3, fbxc-50, Y48G9A.6, slc-36.4, Y17G7B.18, Y39E4B.6, fbxb-112, Y17G7B.19, Y69A2AR.27, C44H9.7, dgat-2, eif-3.G, smg-2, idpb-4,
nduf-11, H06I04.6, F58B3.6, C16E9.1, F31B9.4, C54D10.5, K12H4.6, alh-4, hsf-2, lgc-27, Y71G12B.35, M57.2, F46C3.6, rsy-1, C18H7.1, K03D3.2, dpf-7, C56G2.5, parn-2, tmem-145, zzz-1, T25D10.4, clc-20, dnj-19, lgc-25,
athp-2, etfm-1, gpd-4, F58G1.9, H12I13.6, tyms-1, Y110A2AR.1, peli-1, ger-1, jmjd-3.3, rnh-1.3, Y39G10AR.32, prdx-2, ret-1, pei-2, abcf-2, frpr-2, clec-230, Y73F8A.36, plpr-1, F55C9.11, T23D5.3, C41D11.10, lrp-1, T22F3.8,
F55A11.6, T26E4.2, F07G6.8, F07C4.6, T21H3.5, col-99, sup-12, B0546.4, B0250.18, K07H8.8, drsh-1, mcm-7, srh-140, cyd-1, fpn-1.3, F15E6.9, cls-1, ZC317.7, msp-59, F15H10.10, Y39G10AR.16, F20D6.11, srt-45, nspb-9, Y51B9A.5,
C50H2.13, odr-3, fbxa-88, txt-7, C18D11.1, lelo-4, col-73, K02F3.12, sax-3, unc-22, rab-28, memi-2, suco-1, metl-5, oac-50, sol-1, panl-2, tbcc-1, aakg-4, comt-4, unc-45, F27C1.4, ZK1055.7, C44E4.5, Y53C12A.3,
C55C3.2, rpl-23A.2, M02B1.4, Y26E6A.2, C32E12.4, rei-1, nsun-5, pho-8, H06I04.5, ZK1248.17, hach-1, VY10G11R.1, zipt-1, T11G6.7, ric-7, ndk-1, Y116F11A.6, F20D1.3, F22H10.1, E02H9.9, ZC13.1, F01G10.5, gcy-1, W03G1.8, Y40C7B.5,
R04D3.3, F53B6.5, lonp-2, C44C1.6, rom-2, F54B3.4, atg-18, bath-38, srh-125, fbxa-154, vab-10, lrk-1, C37A5.3, Y69E1A.3, F54F2.9, mfsd-8.5, W03C9.1, ptrn-1, gei-1, C31G12.4, ints-2, tig-2, frpr-15, mcp-1, K09H11.11,
Y48B6A.13, idpp-8, R04B3.2, baf-1, nssp-15, cyp-25A6, C34D4.4, daf-4, Y57G11C.40, ttr-3, rabr-1, Y49G5B.1, ZK1010.10, D2096.5, tofu-1, mec-8, arrd-9, C34E10.10, spp-24, lon-8, unc-86, set-17, acer-1, col-122, E04F6.10,
W05F2.7, pas-1, unc-55, emc-1, K11H3.3, B0252.5, C38H2.3, acl-8, srh-210, K06A5.3, srj-40, F29D10.2, C04F5.9, D1086.18, Y71G10AR.1, spig-10, srg-39, srbc-65, wrt-10, C40A11.4, Y47D7A.6, C29G2.3, C47G2.4, clp-7, algn-13,
des-2, pdhb-1, col-118, R06F6.8, ZK686.1, adh-1, Y71G12A.4, C41H7.1, Y39A1A.21, F56A4.12, dbt-1, rab-18, cls-3, metl-2, cng-3, C55C3.8, clec-228, sars-2, F27B3.7, bli-6, F35C5.3, cids-2, ras-2, F47C12.11, C06C3.4,
F56D5.3, sri-50, Y82E9BR.10, F28A10.5, fipr-21, nspg-10, pxl-1, jmjd-4, fbxa-23, C05C10.7, Y39B6A.42, gtnt-52, Y48A6C.8, C35A11.2, srg-34, daf-31, F10G7.6, F12A10.9, Y39F10C.1, K08D12.3, F32B5.3, Y50D4A.1, Y71A12B.2, nduv-2, dbl-1,
sri-60, his-33, fbxa-6, C13B4.1, ZK105.1, C15C8.4, pqn-53, rpn-1, pbrm-1, fbxb-10, sta-2, Y41D4B.24, T01G6.10, Y71F9B.2, F41H10.12, C16C8.14, fbxa-125, Y69A2AR.22, C13A2.2, arrd-19, Y17G7B.17, cat-4, crn-4, srh-268, F42G4.7,
fbxa-138, ulp-3, ZC513.1, fbxa-45, cit-1.2, C14E2.6, fard-1, C45G9.12, Y53G8AL.3, C30F12.2, cyc-2.2, srh-298, lgc-38, ech-6, rpl-42, ZK380.4, chk-2, col-180, fbxa-113, clec-172, F43G6.4, Y73B3A.18, Y37E11B.5, W07G4.5, Y48A6B.8,
mex-1, Y55F3BR.2, Y23H5B.5, set-14, clec-35, sulp-8, oat-1, wdr-23, grsp-3, C16A11.10, oac-46, rdl-1, dnsn-1, algn-10, ncx-6, Y17G7B.3, bath-46, syp-6, spe-41, C29F9.6, ceh-86, str-214, Y79H2A.2, rhr-2, F58A6.5,
gly-5, F23H12.7, Y45F10C.4, toe-2, Y17G9A.3, F21A3.4, R05H11.2, Y46E12A.2, B0454.5, npp-5, cht-2, nath-10, C14A4.9, nas-30, ZK1320.13, Y116A8C.23, fbxl-3, pars-2, Y71F9AR.2, nas-36, clec-244, Y38C1AB.3, C50F4.4, cpg-22, C36E8.6,
msp-53, F53G12.13, amt-4, fbxa-151, R148.4, F07G6.5, dlc-3, Y71G12B.13, F09C6.10, sra-11, ugt-53, W08E12.6, F07B10.7, chs-2, slc-28.2, C40A11.8, eif-2Balpha, gtnt-45, C33B4.4, T22C8.6, Y53F4B.39, D1007.3, ugt-47, F56F11.4, din-1,
Y14H12A.2, nhr-174, ecps-1, dnj-25, bre-2, Y62E10A.6, M6.11, Y45G5AM.3, srz-83, F46H5.7, Y56A3A.2, srx-14, nas-8, mrps-6, gcy-17, K10B4.1, rpl-36, paqr-2, rpn-6.1, nduv-3, clec-127, clik-2, clec-126, T21E3.2, Y95B8A.4,
mlc-2, T08G11.3, W01D2.3, nphp-1, F38E11.9, C42C1.6, nspd-3, fbxc-18, set-8, K01G12.3, smg-9, brc-1, blos-9, lys-1, srr-10, F59F3.6, C44B12.3, ndub-5, cest-30, C31E10.4, exos-7, W03A5.4, ador-1, Y66H1A.5, Y69A2AR.24,
F59B2.9, alg-1, rnp-8, F35E8.4, srd-12, nas-18, F12F6.8, irg-3, tat-4, srx-118, W09G12.8, K03B8.14, sma-3, ins-29, rsp-6, maea-1, ciao-2B, idhb-1, W09C5.12, fib-1, gtf-2F1, avr-15, pes-5, ceh-7, Y22D7AL.3,
ekl-1, fbxa-200, acy-2, ubc-21, srj-38, F20B10.3, dhgd-1, ZC21.10, apl-1, F55C9.14, F28A10.4, K10D11.4, vha-6, pfd-5, K01A2.12, adk-1, unc-79, Y46G5A.7, ech-1.1, F56F11.1, C43E11.9, gtnt-16, BE10.4, dpy-26, clp-3,
D1037.1, C41D11.4, M04C9.4, F19B10.2, F10G8.2, K02H11.9, irld-67, wago-11, fbxc-22, klp-10, ptr-3, F56C3.3, nlp-23, bus-12, mtx-1, cyp-33D3, K07A1.15, otub-3, srw-120, Y73E7A.1, T20D4.13, ZK228.4, srx-125, nep-11, T01D1.3,
lin-28, nlp-26, F35F10.1, mboa-2, B0334.10, tsen-2, sptl-3, M01G12.9, cey-2, srg-60, tmem-138, Y43F8C.11, srx-67, bro-1, C14E2.3, Y53G8AR.6, srh-48, C13A2.11, F45E10.2, F09G2.2, fre-1, mdh-2, dop-5, T23B12.6, cec-6,
fbxa-220, Y113G7A.14, nhr-131, arrd-11, T25E12.16, dkc-1, F01D5.2, B0348.1, F54H12.8, Y110A2AM.4, plc-4, clh-4, egg-3, inx-21, ttr-29, F19B10.1, ZK686.3, Y73B6BL.28, Y39B6A.37, col-52, aldo-2, col-10, uaf-2, prk-2, unc-85,
dpy-1, fbxa-72, F45E1.4, tes-1, irld-66, F53B6.4, spp-13, dct-9, cyp-33C6, F14H12.6, fbxb-117, rpl-37.1, nhr-50, str-125, sptf-3, pah-1, fbxa-164, nspd-6, C34B2.11, egl-43, F23B12.1, mltn-3, srh-137, ndx-6, K09E9.3,
T13C5.2, T23G5.3, Y38E10A.9, nex-4, phf-31, srh-80, Y66D12A.8, nspa-9, ttbk-2.1, Y71F9B.13, srg-62, F53B2.5, dhc-3, F28D1.6, mig-32, poml-2, Y71F9B.15, C08E3.1, lgc-29, W01G7.4, F35G12.7, F14B6.4, nhl-1, C43C3.4, gei-17,
srh-193, C06E8.5, emb-4, oig-4, dhs-3, T20F7.1, lrx-1, math-29, bir-1, srx-73, zyg-1, srw-17, srx-110, srh-68, sprr-2, oac-15, nssp-34, wrt-4, C09G9.3, srw-21, ccar-1, tre-5, pbs-4, C04C3.14, mml-1,
W06H8.4, C06B3.16, hus-1, nmr-2, clec-169, hlh-32, fipp-1, rpl-10a, F26A1.4, K05G3.2, C34F6.5, mep-1, col-181, Y105C5A.22, Y54E5A.5, Y51A2B.6, H03E18.1, Y50D4C.6, Y105E8A.24, ins-32, clec-108, ZK1053.3, D2045.5, inft-2, mig-23,
spp-23, arle-14, srh-7, ZK643.6, sss-2, M01F1.4, his-72, mrpl-12, snet-1, gpd-1, srd-21, W02C12.2, frm-7, cyp-36A1, W09B7.3, K09E4.1, ltah-1.2, srh-178, tos-1, str-240, fbxa-80, T10G3.4, arrd-12, top-2, Y79H2A.3,
gcy-35, cel-1, exc-14, F31E8.1, T27F6.7, tag-115, Y51A2B.9, Y32G9A.11, itsn-1, C17E7.4, phf-15, F17B5.8, C16A11.5, C34C12.8, ndx-2, C40H1.2, fbxa-43, Y92H12BL.1, hrpu-2, K09H11.5, mlc-5, fbxb-13, klp-19, mab-21, srd-10,
R02F2.5, str-66, Y51A2D.13, tag-280, C39D10.7, Y47H9C.8, arx-3, C39F7.1, hse-5, F14F8.8, fbxa-21, dnj-14, T22F3.12, F55D10.4, F59E12.3, F59C6.3, fbxa-78, pph-7, hmit-1.3, srd-35, K09D9.11, F36H2.6, F38A1.8, R05G9.3, osm-11,
unk-1, aat-9, cft-1, F23D12.10, Y47D3A.1, C18D11.7, ceh-12, F22B5.4, nsph-1.2, dap-1, grl-9, ras-1, cwn-1, C49A9.3, C49A9.10, coa-6, K09C6.6, trp-1, C32F10.8, cnnm-5, str-73, hyl-2, F34D10.3, M01H9.4, T02G6.3,
gst-31, dnj-29, C34B7.1, lrpr-1, K06A1.2, hda-6, ung-1, W02G9.10, D1081.12, tbc-8, flp-2, atgp-2, T02E1.6, F42C5.9, zipt-13, his-63, kynu-1, Y50D4C.5, sshk-1, T13A10.1, pdr-1, tmem-131, srw-83, C50E3.15, pks-1,
cyn-10, F39B2.5, C14A4.7, prpf-4, fbxa-81, C50E10.2, gip-1, C23G10.7, F13A2.2, M02D8.3, F56D5.6, C46A5.6, let-721, lst-5, npr-8, plx-1, F14D7.1, pqn-27, K09H9.1, T09E11.12, his-8, wago-2, tpk-1, col-13, swt-2,
Y41E3.7, srx-80, C30H6.5, T21E8.6, cey-1, K07E3.1, gei-6, sdha-2, cal-5, T27F6.8, srh-36, Y65B4A.7, srx-82, F56C4.2, C30A5.4, hpo-35, viro-2, taf-4, F08G12.1, C26B2.2, nhr-250, Y54G2A.32, C18A11.3, lips-13, rsp-4,
trm-61A, F22H10.6, mks-3, adt-1, fbxb-7, srbc-48, vps-15, fbxa-203, R05H10.1, aps-3, F14F9.2, sgo-1, del-3, clec-42, C35A11.4, Y45F10D.15, nhr-274, F13B6.1, trmt-10A, rpb-2, vps-25, lin-15A, ZK1320.9, ubq-2, nep-21,
cest-7, rbx-1, F54D10.4, ben-1, tut-2, F19G12.11, unc-59, arrd-21, Y55H10A.2, jnk-1, sin-3, his-9, gst-2, nsph-4.1, F48C1.6, R09F10.8, sir-2.2, C04B4.2, VC27A7L.1, pnc-2, R02D5.10, C38C3.8, T27C5.10, Y62E10A.19, gap-3,
epg-3, pes-7, ints-13, tkr-3, enee-1, smgl-2, nhr-111, hxk-2, F09F9.5, amx-3, abu-1, dsh-2, alkb-1, gcy-25, T15B12.1, T20F10.2, fbxb-31, famk-1, alh-7, irk-3, mecr-1, Y43F8B.7, fbxc-23, F57E7.4, cox-19,
urm-1, lin-53, nas-5, C29A12.6, ckr-1, C01G6.4, folt-3, ZK666.2, C13A2.10, C06C3.3, F46C5.1, Y43F8C.13, Y48C3A.18, F11C1.7, daf-16, kin-2, K08H10.10, K02G10.5, C10E2.5, lyst-1, ccb-1, mat-3, daf-41, usp-50, T22F7.4,
sru-3, rfip-2, B0250.5, zig-9, F20B6.6, Y53F4B.5, moe-3, spe-48, R07E5.15, mtm-10, W06G6.15, F33D11.2, vrp-1, srx-111, dhs-6, tsn-1, Y41D4A.3, unc-96, W04G3.7, Y39B6A.30, rpn-9, cyp-35A3, pqn-67, Y73F8A.12, F56A11.4,
JC8.4, mnk-1, F42A8.1, K09F6.7, sdz-18, F53B6.7, cogc-4, ctnb-1, str-150, T14G8.4, F21D9.11, lact-8, ego-2, F52F12.9, ced-1, tlp-1, ptr-25, gtnt-28, nssp-13, pgm-1, Y49E10.25, mrps-35, ZK892.4, K12B6.9, npr-21,
ipla-2, elof-1, C55B7.11, R05G6.10, K03H1.13, B0403.3, ctl-3, Y10G11A.1, VY35H6BL.2, F09E5.12, twk-23, Y79H2A.4, vps-22, hecd-1, got-1.1, twk-13, czw-1, F47D12.9, npp-16, col-155, F54D1.1, pqn-63, C02H6.1, idpp-7, srx-21,
prdh-1, rpt-2, cutl-25, bbs-8, egg-5, gadr-1, zip-11, plc-1, C25H3.16, C56E6.9, F58B4.7, ubc-22, abu-14, R11E3.2, exc-1, hecw-1, grl-13, srg-26, sec-61.B, T12C9.7, clic-1, R08C7.12, fkb-4, flp-14, chkr-2,
ZK6.6, F21G4.5, Y94H6A.5, grdn-1, R05G6.4, Y54G2A.45, Y18D10A.23, srj-53, C04F12.8, ensh-1, nhr-184, nspd-5, C56A3.4, C45E5.3, pals-33, pdxk-1, elmd-1, ufd-3, efl-3, srh-166, pfn-2, Y43F8B.13, ZK262.4, npp-8, pro-2,
C49G7.6, Y47D7A.13, F54D5.4, C06E7.4, eri-5, EGAP1.1, rbm-12, acaa-2, F23G4.1, Y39A1A.3, ttr-1, flp-24, Y67D8B.1, mgl-1, ztf-26, F11D11.3, ZK180.5, F10E9.4, F40F8.5, wdr-5.1, cept-2, nsph-3.2, btb-12, mam-2, oct-1,
B0361.9, pph-1, C17G1.2, fbxc-53, K05F1.8, par-5, F02E11.3, puf-11, F22B5.6, zhp-4, hpd-1, T28C6.10, Y45F10D.7, B0462.5, ubl-5, R08A2.9, F58G6.3, sri-73, gtnt-37, srt-39, cyp-35A4, his-54, tba-4, let-611, F31F4.11,
rbm-39, frm-10, nssp-67, mlc-3, perm-5, C18B12.4, rpl-10L, K09H11.15, C24H12.11, npp-2, ebp-3, Y92H12A.5, K07D4.2, C44C10.15, F36H12.4, klc-2, W10D9.1, Y71G12B.27, C24B9.3, Y46G5A.8, srsx-16, sas-5, F54A3.5, CC8.3, hel-1,
Y23B4A.1, C35D10.7, F13A2.6, phaf-1, cysl-4, R12C12.5, Y57G11C.5, tbc-1, dcap-2, psd-1, K01A6.8, F01G10.4, emc-2, Y39E4B.11, W06D11.3, grl-29, srh-274, mip-1, F02E9.3, T03D3.5, W06G6.2, sue-1, F28B1.2, C10A4.1, hum-7,
W04G3.11, egg-2, R08D7.4, C16D9.5, fnip-2, mstr-1, str-92, clec-71, unc-40, T01G5.6, ipla-1, lelo-3, B0272.3, nas-17, irld-38, dpy-3, Y105C5A.17, srh-272, F33A8.4, srh-258, W10C8.5, aat-4, tub-1, R07E5.17, C32E8.4,
stl-1, nssp-50, hcp-2, Y71A12B.23, Y54G2A.16, sri-18, Y82E9BR.14, Y44A6D.7, gba-1, sdz-12, skr-17, swt-3, C44B9.2, scrt-1, mct-2, ndc-80, Y51F10.4, F07G6.3, pik-1, lev-8, fem-3, mdt-22, T06G6.8, F53F4.4, frm-1,
vhp-1, B0212.3, unc-73, src-1, clec-101, gtnt-51, pisy-1, mev-1, F54F7.3, rom-5, cox-7C, Y49F6A.5, C34D10.1, C29F9.9, B0261.8, nlp-10, lhgd-1, snpc-3.3, B0250.8, T28C12.2, ced-13, ncam-1, W09C2.9, F30A10.2, mps-3

Transcription factor: efl-1 (E2F/DP family winged-helix DNA-binding domain-containing protein)
